Disease: proteinuria, chronic benign
Species: Homo sapiens
Database: GenCC gene-disease validity submissions
Identifier: MONDO:0030042

Genes (1):
- CUBN (cubilin): strong (autosomal recessive, Labcorp Genetics (formerly Invitae)) PMID:31613795 PMID:36266725
